# phosphoribosylformylglycinamidine synthase activity

Organism: Schizosaccharomyces pombe
Source: Gene Ontology annotations
Aspect: molecular function
Evidence codes: IBA biological aspect of ancestor; IEA electronic annotation

Catalysis of the reaction: N(2)-formyl-N(1)-(5-phospho-D-ribosyl)glycinamide + L-glutamine + ATP + H2O = 2-(formamido)-N(1)-(5-phospho-D-ribosyl)acetamidine + L-glutamate + ADP + 2 H+ + phosphate.

Genes annotated directly (1):
- ade3 (phosphoribosylformylglycinamidine synthase Ade3): enables, IEA; IBA

Identifier: GO:0004642
Parent terms: is a carbon-nitrogen ligase activity, with glutamine as amido-N-donor
